cicatricial pemphigoid
Xenopus laevis, Alliance of Genome Resources disease annotations

A pemphigoid that is characterized by skin lesions and scaring and located in mucous membranes and located in skin.

Identifier: DOID:11656
Synonyms: benign mucosal pemphigoid; benign mucosal pemphigoids; benign mucous membrane pemphigoid; benign mucous membrane pemphigoid with ocular involvement; cicatricial pemphigoid with ocular involvement; mucous membrane pemphigoid
Parent terms: is a pemphigoid; is a conjunctival disease
Evidence codes: IEA electronic annotation

Associated genes (3):
- clu.L (clusterin L homeolog): marker via orthology, IEA based on CLU (Hsa)
- tnf.L (tumor necrosis factor L homeolog): marker via orthology, IEA based on TNF (Hsa)
- tnf.S (tumor necrosis factor S homeolog): marker via orthology, IEA based on TNF (Hsa)
